GO term: spindle midzone
Species: Gallus gallus
Database: Gene Ontology annotations
Description: The area in the center of the spindle where the spindle microtubules from opposite poles overlap.
Identifier: GO:0051233
Synonyms: central spindle; spindle equator
Parent terms: is a cellular anatomical structure; part of spindle
Child terms with annotated genes: mitotic spindle midzone (10); meiotic spindle midzone (2)
Aspect: cellular component
Evidence codes: IBA biological aspect of ancestor; IEA electronic annotation; ISS sequence or structural similarity

Genes annotated directly (3):
- UNC119 (unc-119 lipid binding chaperone): is active in, IBA | located in, IEA
- CDC42 (cell division cycle 42): located in, ISS; IEA
- RACGAP1 (Rac GTPase activating protein 1): is active in, IBA | located in, IEA

Genes annotated directly: is active in, IBA (12):
BIRC5, CDCA8, LOC121107213, AURKB, LOC107057197, LOC121107214, LOC768589, CDCA9, MAPRE3, MAPRE2, LOC429032, A0A8V1AD62

Genes annotated directly: located in, IEA (9):
- CDC6 (cell division cycle 6)
- CENPE (centromere protein E)
- CTDP1 (CTD phosphatase subunit 1)
- FIRRM (FIGNL1 interacting regulator of recombination and mitosis)
- KIF14 (kinesin family member 14)
- KIF20B (kinesin family member 20B)
- LUZP1 (leucine zipper protein 1)
- PLK1 (polo like kinase 1)
- RIF1 (replication timing regulatory factor 1)

Further genes annotated to more specific terms (10):
- PRC1 (protein regulator of cytokinesis 1)
- KIF18B (kinesin family member 18B)
- MAP10 (microtubule associated protein 10)
- KIF18A (kinesin family member 18A)
- RCC2 (regulator of chromosome condensation 2)
- HNRNPU (heterogeneous nuclear ribonucleoprotein U)
- INCENPL (inner centromere protein antigens 135/155kDa-like)
- INCENP (inner centromere protein)
- CTTN (cortactin)
- NUMA1 (nuclear mitotic apparatus protein 1)
